Gene list: TG(18:2(9Z,12Z)/18:4(6Z,9Z,12Z,15Z)/18:4(6Z,9Z,12Z,15Z))
Species: Homo sapiens
Database: Harmonizome dataset HMDB Metabolites of Enzymes
Link: http://www.hmdb.ca/metabolites/HMDB52765
Set type: metabolite
Association: protein-metabolite associations by manual literature curation
Measurement: association by literature curation

Genes (34):
CPT2, APOA4, LIPC, DGAT2, APOA5, CPT1B, LIPF, LIPE, MGLL, DGAT1, P4HB, PNLIPRP2, PNPLA3, PNPLA4, PNLIPRP1, CEL, CD36, LIPA, APOE, APOB, LPL, APOC3, LIPG, SLC27A1, PLB1,
MOGAT1, PNLIP, MOGAT2, CPT1A, CES1, MTTP, APOA1, MOGAT3, CETP
